# TG(20:2n6/20:5(5Z,8Z,11Z,14Z,17Z)/20:5(5Z,8Z,11Z,14Z,17Z))

Organism: Homo sapiens
Source: Harmonizome dataset HMDB Metabolites of Enzymes
Set type: metabolite
Association: protein-metabolite associations by manual literature curation
Measurement: association by literature curation

Genes (34):
- MTTP (microsomal triglyceride transfer protein)
- APOE (apolipoprotein E)
- LIPE (lipase E, hormone sensitive type)
- APOA4 (apolipoprotein A4)
- MOGAT3 (monoacylglycerol O-acyltransferase 3)
- LIPA (lipase A, lysosomal acid type)
- DGAT2 (diacylglycerol O-acyltransferase 2)
- PNPLA3 (patatin like domain 3, 1-acylglycerol-3-phosphate O-acyltransferase)
- CPT2 (carnitine palmitoyltransferase 2)
- LIPF (lipase F, gastric type)
- LIPC (lipase C, hepatic type)
- MOGAT2 (monoacylglycerol O-acyltransferase 2)
- CETP (cholesteryl ester transfer protein)
- APOC3 (apolipoprotein C3)
- PNLIPRP2 (pancreatic lipase related protein 2 (gene/pseudogene))
- DGAT1 (diacylglycerol O-acyltransferase 1)
- LIPG (lipase G, endothelial type)
- CEL (carboxyl ester lipase)
- CD36 (CD36 molecule (CD36 blood group))
- APOA1 (apolipoprotein A1)
- LPL (lipoprotein lipase)
- APOB (apolipoprotein B)
- APOA5 (apolipoprotein A5)
- PNPLA4 (patatin like domain 4, phospholipase and triacylglycerol lipase)
- PNLIPRP1 (pancreatic lipase related protein 1)
- MOGAT1 (monoacylglycerol O-acyltransferase 1)
- SLC27A1 (solute carrier family 27 member 1)
- CPT1B (carnitine palmitoyltransferase 1B)
- MGLL (monoglyceride lipase)
- CES1 (carboxylesterase 1)
- PLB1 (phospholipase B1)
- P4HB (prolyl 4-hydroxylase subunit beta)
- CPT1A (carnitine palmitoyltransferase 1A)
- PNLIP (pancreatic lipase)

Link: http://www.hmdb.ca/metabolites/HMDB53611
